protein targeting
Candida dubliniensis CD36, Gene Ontology annotations

The process of targeting specific proteins to particular regions of the cell, typically membrane-bounded subcellular organelles. Usually requires an organelle specific protein sequence motif.

Identifier: GO:0006605
Parent terms: is a establishment of protein localization
Child terms with annotated genes: protein targeting to membrane (2); protein targeting to vacuole (7); protein targeting to ER (2)
Aspect: biological process
Evidence codes: IEA electronic annotation

Genes annotated directly (2):
- CD36_86720 (translocon subunit): acts upstream of or within, IEA
- TOM20 (Tom20p): acts upstream of or within, IEA

Further genes annotated to more specific terms (9):
- CD36_50560 (E2 ubiquitin-conjugating protein)
- VPS41 (Vps41p)
- APE2 (metallo-aminopeptidase)
- LKH1 (bifunctional aminopeptidase/epoxide hydrolase)
- CD36_43650 (RNA-binding signal recognition particle subunit)
- SRP101 (Signal recognition particle receptor subunit alpha)
- CD36_29240 (uncharacterized protein)
- VPS27 (ESCRT-0 subunit protein)
- RSP5 (NEDD4 family E3 ubiquitin-protein ligase)
